Organism: Mus musculus
Source: Gene Ontology annotations
Aspect: molecular function
Evidence codes: IBA biological aspect of ancestor; IDA direct assay; IEA electronic annotation; ISO sequence orthology

Genes annotated directly (2):
- Map2k4: enables, ISO
- Map2k7: enables, IDA (has input Mapk9) PMID:11959862; IDA PMID:9405446; IBA; ISO; 1 more

GO term: JUN kinase kinase activity
Catalysis of the phosphorylation of tyrosine and threonine residues in a c-Jun NH2-terminal kinase (JNK), a member of a subgroup of mitogen-activated protein kinases (MAPKs), which signal in response to cytokines and exposure to environmental stress. JUN kinase kinase (JNKK) is a dual-specificity protein kinase kinase and requires activation by a serine/threonine kinase JUN kinase kinase kinase.
Identifier: GO:0008545
Synonyms: JNKK
Parent terms: is a MAP kinase kinase activity
